Organism: Mus musculus
Source: miEAA, GO Annotations indirect mature

microRNAs (10):
mmu-miR-124-3p, mmu-miR-181a-5p, mmu-miR-19b-3p, mmu-miR-1a-3p, mmu-miR-206-3p, mmu-miR-222-3p, mmu-miR-30e-5p, mmu-miR-324-3p, mmu-miR-425-5p, mmu-miR-7b-5p

microRNA set: monoatomic ion transmembrane transporter activity (GO:0015075)
